# Epithelioid angiomyolipoma

Organism: Homo sapiens
Source: DisGeNET, all sources
Class: Neoplastic Process

Score below 0.1, mostly text-mined (17):
TP53, PAX8, CD68, MLANA, MDM2, PIK3CA, PIK3CB, PIK3CD, PIK3CG, SLC12A3, TFE3, TSC1, TSC2, VEGFA, XRCC1, SMUG1, TESC

UMLS: C4518194
